Organism: Homo sapiens
Source: Harmonizome dataset GeneSigDB Published Gene Signatures
Set type: PubMedID
Association: gene-PubMedID associations by PubMedID of publication reporting gene signature
Measurement: association by data aggregation

Genes (7):
- MUM1
- TRAF5 (TNF receptor associated factor 5)
- CDK7 (cyclin dependent kinase 7)
- GAPDH (glyceraldehyde-3-phosphate dehydrogenase)
- CDK2 (cyclin dependent kinase 2)
- BCL2 (BCL2 apoptosis regulator)
- TRAF1 (TNF receptor associated factor 1)

Gene list: 19373655-Table3
Study: PMID:19373655
Link: http://genesigdb.org/genesigdb/signaturedetail.jsp?signatureId=19373655-Table3
